Organism: Homo sapiens
Source: Harmonizome dataset Heiser et al., PNAS, 2011 Cell Line Gene Expression Profiles
Set type: cell line
Association: gene-cell line associations by differential expression of gene across cell lines
Measurement: gene expression by microarray

High expression (1246):
B3GAT1, CDADC1, GUCY1B2, PLAC1, RNASEH2B, HCK, RARA, PRSS1, NEK8, FBXL3, CDO1, PSMA8, CLN5, PLP1, CAMP, IRF8, DSCAML1, DUSP13B, COMMD6, THPO, RAPGEFL1, SLC41A1, CSF3, CAPN11, F8,
TRPV1, KTN1, FBXO15, PCNX1, DHRS7B, IKZF3, MDM4, MYCBP2, UCHL3, DDX23, MANBAL, MAGI3, CASK, UBE2T, DLEU1, ACP5, SLCO4C1, PDRG1, KIF9, ANGEL1, AP4B1, RORC, PMVK, DIS3, KCNIP2,
CHCHD5, TTC12, PSG4, CDH26, SNX27, KCNH3, SETDB2, SLC35E3, RABIF, PIGP, SUPT6H, ZC3H10, DLGAP4, TRIM55, SERPINA4, MRPL9, SLC4A8, SPAG17, TTC8, MCM3AP, ASH1L, HOXB8, VSIG1, CDKL3, PPP1R15B,
PHF12, IDH3A, TMEM31, CCR7, ASIP, CCDC89, SCAMP3, CHST12, CMYA5, GPR171, ARL11, TFF3, SOD1, RBBP5, APOA1, MCRS1, ARF3, DSN1, GRB14, ZBTB41, NPW, CNNM2, BMP8B, CACNB1, IQCH,
DHRS13, TFCP2, KLHDC9, CHGB, SLC25A18, TESC, CCL14, ADAMTS15, CCT3, CHRD, DAG1, PFN4, SNAP29, TDRKH, APLP2, FAIM2, CCDC54, HECTD2, GAN, CHRNB3, ZNF589, PIGH, HSPB8, NUFIP2, NR1D1,
EGR3, THRA, CLEC3B, MLNR, PDE4DIP, ZNF101, OR52A4P, TGM2, RPL23A, IL24, PGR, RPL23, PSMB3, SYP, ANKRD13B, ZNF154, FANK1, SLC46A1, HORMAD2, SLC66A3, FLOT2, BCAS4, CASC3, EBPL, WIPF2,
TTLL6, KRT32, TMEM176B, PEG3, UGT3A2, PNMT, PDZK1, SSTR2, CXCL14, ABCC13, KLK12, RIC3, CAMK2B, TMEM176A, GIT1, HSD17B1, SPMAP2, LYZ, GRIK3, DPM1, KCNF1, DYNLRB1, MOCS3, FBXL20, ZNF208,
NUP107, VN1R2, ERAL1, DMRT2, ZNF99, TP53I13, SEMA4G, ATP7B, INSL6, RHBDL3, UNC119, HHEX, TLCD1, PIGS, OR6K2, LONP2, CASC2, GNAZ, HLCS, HLA-DRA, CRABP1, PRUNE2, DCLRE1B, BCDIN3D, LGTN,
OR5AS1, CD74, PIK3C2B, NOTCH2, TAOK1, SPATA7, SDF2, UROS, GALC, ALDOC, SERPINA5, MORN3, ZMYND12, PCGF2, CCNT1, PRKAG1, SMOC2, KSR2, KLHL12, MED24, LCMT1, LGALS3, SSR2, NME5, KBTBD3,
HCN3, PLEKHA6, ARL3, PIP4K2B, ELAC2, DCDC2, RAB9B, GLB1, KLHDC1, SSH2, SMG5, MAGEE2, BLTP2, IGHE, NAXE, TMEM115, RBKS, CDC6, HAND1, TMEM80, ASRGL1, CPLX2, ARNT2, LMLN, ACOT4,
GRK4, TFF1, PAH, DNAJC3, INSM1, MAP1LC3A, CACNA2D2, PSG9, CYRIB, RNF183, C4A, PLCD3, PTPN1, PACRG, ERH, SLC39A9, PSG1, PSMD3, MRPS6, RAB36, TLE6, NEK4, PSG6, POLN, STARD6,
PKIA, UBAP2L, PKD1L1, AP3B2, PLA1A, SYT13, WWC3, TCTA, TMBIM4, DCHS1, DLEU2L, DYNC2LI1, MBL2, KCNK6, KCNK3, APCS, MUC5B, RIBC1, LRRN2, RND1, RUNDC3A, ACOX2, VAMP5, HOXB3, ZNF334,
DCST2, VASH1, HIPK1, FOXN1, CYB5R2, FFAR2, NAB2, PLEKHH2, LYSMD4, GPHN, DIP2A, AMPH, LTF, RGS11, PDE6D, SH2D3C, FBXO4, IDS, HAGH, FZD8, STXBP5L, IL20, KCNMB4, AMBP, ZNF92,
MARK4, KNDC1, RO60, TMEM135, RBM26, PARD6B, PRRT3, FNDC3A, ADAM32, FGF12, PRPF40B, KCTD6, SLC66A1, GPAA1, ARSG, MDH1B, GPR119, FLT1, MUC1, ADCY9, HOXB4, HK1, CELSR1, CBLN1, MYO18A,
ELOVL4, NPC1L1, KRTCAP2, PPCDC, JARID2, ENSA, BTBD3, ADNP, PIGU, MED12L, CTNS, HOXB6, GET1, KRT27, CMTM8, VN1R5, CTNNBL1, OR13H1, MAPKAPK2, IGLV5-52, WDR54, DPM3, PAIP2, LASP1, ZFP2,
CYP4F22, SYNJ2BP, NPHP1, RSPH14, DAP3, RPL19, CFAP70, HOXD12, TCTN3, NDRG3, TMEM11, GOSR1, PEX7, SLA2, BMPR1B, SNX2, FAM124A, ASB16, FAM120B, RPAP3, NLK, CORO6, BSN, IKBKE, RAB3IP,
RUSC1, BLOC1S3, TUFT1, GOLM1, PPP1R7, SLC13A2, SYT3, NUCKS1, FABP3, HEMK1, HPX, REPS2, CLSTN2, CYB5D2, GALNT6, SFXN5, VPS45, GPC3, CD1A, B3GNT1, TLCD3B, ATP5F1E, MDGA1, SLC25A44, XPR1,
CPXM1, CKMT2, OR51V1, LDHC, OR52E2, PEX11B, SNCG, SLC43A1, ANKRD6, MUCL1, GP2, GLS2, ADAR, MSTO1, CLEC6A, TRAPPC4, MTA3, SLC39A11, SGCG, TMEM97, AGR3, ABCC8, GRINA, MAGED2, PTGER2,
SHROOM2, ORMDL3, ZNF350, CSTF3, SYTL2, MAOB, ANKRD30B, STX16, PGLYRP2, AQP5, SLC49A3, RTN2, PIAS3, LRRC17, PYCARD, ADRA2A, OTUD7B, SYCP2, SDSL, P2RY10, MS4A7, FAM3B, RABGEF1, DNALI1, LONRF2,
CPD, EIF4E3, ASCL4, SYNGR4, FBXW8, KCNS3, KHDC4, PDIA6, SNRPE, CTSF, SERPINA7, HDAC11, DUSP22, SPTLC2, PREP, MEF2D, PSG3, DTNA, AGBL4, SEC14L5, RSPH1, SPCS1, GNG13, CD46, INPPL1,
IGF1R, ETNK2, YY1AP1, ZMYND10, ELOVL3, ZNF2, ERG, SYT5, SERINC5, MAP6D1, CCDC191, SIX1, KIAA0319L, KREMEN1, ATP5MC1, RAB39B, CGREF1, TMEM106B, ABAT, ACSS1, PPM1J, ADIG, PVALB, CPSF6, THEM4,
ABCA4, ESRRB, RSBN1, HOMER1, FZD4, SYNJ1, MBOAT2, PHOSPHO1, PLA2R1, CDSN, MXI1, PAOX, AGGF1, RPN2, THSD4, CD22, SHQ1, SERPINA1, RLN1, MINPP1, YEATS4, CACNA1H, NEO1, PRELID3B, ACTR1B,
CYB5R1, UCHL5, DET1, ZC3H14, ISCA2, TRPC4AP, CABYR, SFT2D1, ACAD10, DRC9, ADCY6, AK7, NCF4, FAM133A, MLH3, DIO1, A4GALT, CETN1, OR7G3, SKIC8, RBM11, SMUG1, GSS, HOXB2, CPAMD8,
PWWP3B, CYP4X1, HOXC4, KLHL25, FSCN3, LFNG, CD6, CCL1, NXF3, SPAG4, BAZ2A, SP110, STK31, PFKFB4, RTN4RL2, LMCD1, DMAC2L, GUSB, LETM2, SCN2A, ZNF552, TAS2R8, OTUD7A, SERPINB9, INSL3,
UPK1A, LUC7L, SKAP1, IQCK, TKFC, GON4L, TPD52, NEK9, ABCA3, OR9G4, ASCL1, ACRBP, SLC6A17, SLC7A8, MIF4GD, PIGF, GRIK5, NUAK2, CLIC6, TMEM63C, CHN2, GPC5, MRO, LYRM1, IL6R,
EFHC1, TAX1BP3, ZNF610, CACNG6, KCNK5, KPNA3, HOMER2, MORN2, DOK7, IQCE, RBL1, SERPINA6, TMEM94, OR51A2, GSPT2, BABAM2, TOR2A, TMEM81, ALKBH1, CELSR2, VRK3, TPH1, TMEM14A, INTS3, ZSCAN1,
NCOA6, XKRX, SRC, SERPINA3, SCAMP1, ABCA2, ATP10A, GFRA2, ZMAT1, OR8J1, SPA17, PI4KA, SIM2, GALM, MERTK, ARMC2, ANKK1, SCAMP5, TEX101, ARSA, OR1G1, GYG2, ZNF486, STON1, SARM1,
SEMA6C, SLC29A3, GNS, CELSR3, PIP5KL1, RIDA, RASGRP4, COLEC12, MLLT6, PAK4, ZNF641, HBQ1, NAIP, MAPK15, EFNA4, SLC25A35, CRABP2, KRT24, LGI1, GOLPH3L, PDE8B, CDC73, NKG7, MAP3K12, ABRA,
SPAG5, SLC16A6, SLC7A13, MNAT1, HSD3B2, NOS1AP, TIMM17B, FBXL18, IGFBP4, MMRN2, HLA-DPB1, ZNF577, RXYLT1, BMP8A, GPR137C, TTC6, PTPN13, SLC33A1, PCNT, PREPL, KCTD21, MXRA8, SLAIN1, ADAM15, OR10A4,
VAX2, MED1, HPN, FZD3, SLC30A8, MPV17L, NEK5, IFNA10, ULBP1, ASB13, SLC38A3, RND2, CALCOCO2, CCR8, ACADSB, CREBZF, HERC1, KLF12, DNAI1, SOX3, GAL3ST2, ABCA12, VAPB, ATP6V1C2, ZBTB46,
A2M, HCST, SUFU, ELOA2, ABHD6, PRAF2, WIF1, HSF2BP, KCNC3, TESMIN, ZNF485, CLK2, CLUL1, SCGB1D1, LRRC46, GJC1, LYPD2, SCNN1B, JAM2, VTN, TRIM17, PLXNA3, FRMD7, SCAP, HOXB5,
ADHFE1, HOXC10, SLC29A1, SPEF2, PDCD6IP, CLDN18, GATA5, RPS6KL1, OR5D13, SNF8, TNFRSF10C, PHB1, AVP, ACAD8, CIB2, PAAF1, BOLA1, ACTRT2, PDHB, CNFN, BLMH, CLRN1, IGLV9-49, IL16, PAPSS2,
ZNF239, CORO7, WBP2, CNNM1, MAPK11, RAE1, RAB33A, TRIM42, AP3M2, MSH2, CASQ2, APEH, GLI3, ACTR10, DACT3, RET, SACK1H, XKR6, TMOD2, OR52R1, VCF2, DHX57, GDPD2, SLC9A7, CRYGC,
RB1, FCMR, MCM9, SLC6A4, ENPP1, MPI, TEX261, PRSS2, CNGA1, EFCAB6, APC2, ZNF654, PFKFB2, ZNF217, ZNF572, CYFIP1, TREM1, MAPK8IP1, R3HDM2, SEMA4F, UMOD, SNX14, DUSP21, PGAM2, ZNF287,
GLDC, CLIC2, GSX1, BBS1, NRGN, PKNOX2, RUNX1, TMEM164, FLYWCH2, RBM4, FZD10, PTPRN2, SLC25A2, PGK1, SEZ6, AFDN, CHRNA4, PCBP2, GRHL3, SFXN2, SPTBN2, ZNF138, OLFM1, TCL6, GPR27,
GLRA4, RAD54B, HSPA12A, RPS6KA6, OR2C1, LCMT2, TMEM50B, ZC3H6, GBA1, CTXN1, OPRD1, ZNF395, OR51F2, ARAF, SEPTIN8, TMPRSS6, GPR143, ARMCX4, MRPS11, TBC1D2B, TUSC3, DMC1, SCUBE2, PDGFRL, MOCS1,
KRTAP5-9, NRN1L, SRPK3, CTPS2, GLCCI1, REM2, LHFPL5, TMC8, KCNK15, DRC7, ARPC5, STARD3, UBE2Z, USP2, C5AR1, CCDC120, USP22, SLC17A3, SEL1L, NKTR, GPR139, SCGB1D2, ATP1A3, CETP, NEU1,
SLC30A5, A1BG, SPAST, FGD5, NIT2, CST6, SNX19, PYGO2, RNF214, SLITRK6, LZTR1, ATP23, COQ8B, SLC25A39, LZTFL1, CCDC69, ZDHHC6, CHMP2A, HTATSF1, LRRN1, CHMP7, BUB3, TRAF4, SAMD11, CCNP,
DEFB130A, TIAM1, SLC20A1, PPP1R3D, KRT85, CECR2, ABHD12B, DNAJC5B, LINGO4, LOXL3, RYBP, PHOX2B, PRDM6, MTX1, CRYBA1, DHRS12, PDZD7, LRG1, HOXC9, SUSD3, TP53INP2, HCN4, CERKL, CCDC125, SLC16A10,
MYH14, SDK1, SPTBN4, VIPR1, NIN, CLDN3, MPP2, DRC3, APH1A, MAPT, PNCK, TBC1D4, CCR9, DIDO1, BBS4, PIWIL4, HSD17B8, RSPH3, PNPLA4, TMEM45B, NICN1, STIM2, ADORA1, IKBKB, BGLAP,
INPP4A, GIMAP4, RNASET2, SCGB2A1, OR1D4, SRGAP2, FHL2, PLCB1, TCFL5, RCBTB1, MON2, SLC1A5, EPHX2, KBTBD4, DAAM1, ACVR2B, LHFPL3, TNFRSF11B, HMGCS2, LPA, CRY1, OR11H6, ST14, LRRC10, NUCB2,
RHOBTB3, UBE4A, SLC16A5, PRKD1, STC2, SPATA18, GUCA1B, B4GALNT2, RASGEF1C, DTX3, IFNAR1, NMNAT2, ATOX1, THBS3, RALGPS2, DNAJA4, FKBP1B, APOBEC2, TBPL2, KIF6, VEGFB, TPBG, NUBP2, TIMP1, THTPA,
CAP2, INTS6, ATP2A2, ELF5, METTL27, TTPA, RIOX2, GABRD, DLL3, SEC23IP, ASB8, MMP8, TRAPPC6A, ZSWIM5, CTSD, HSD3B1, PSENEN, SLC25A20, MAGEA8, SENP8, PLXND1, PTPRJ, MAG, SPATS2, HPS3,
TP73, OLFML3, OR51G2, PDZRN3, MED6, RAB34, IPO13, QDPR, AGR2, OLIG1, SHROOM1, TAAR5, B9D1, ZNF516, KRTAP21-2, TMEM163, HS1BP3, KCNA6, DTWD2, RDH12, IFT20, PRRC1, ATP6AP2, PIK3C3, RAB4B,
CCDC87, BOK, OR1J4, AGBL2, ASTN2, FIG4, MED12, TPST1, TGFB3, LMBR1L, KLHL22, DNAI4, PTH, SLC68A1, EDEM2, PER2, RAB26, EPS15L1, ZNF257, SOX21, ANAPC5, PRIM1, KRT37, OAT, SHKBP1,
SYT9, MRGPRD, EIF2AK3, TFEC, SUOX, MC3R, AIFM3, CALCOCO1, HOXC8, ABHD11, SESN1, CD52, XPC, DGAT2, TMED10, OR6F1, NEK7, SLC38A1, OSBPL1A, WASHC5, BIRC6, LCOR, UBE2Q1, KCNAB2, TNK2,
VPS26B, PITRM1, NSMCE1, DYNLRB2, PSMB4, CTSZ, DNAJB8, SCN8A, PLAAT2, ANKRD42, ADIPOR1, FBXL4, TNMD, ARSD, MIB1, LYST, MBOAT1, SP1, MAN2A2, TMEM106C, MAP1A, CRLF3, ABHD1, DRC8, PPIL2,
REEP6, ACSS2, EIF2AK1, SRMS, LYVE1, ZNF596, OR8H2, ACTC1, ADGRG6, VAMP8, CPEB3, TSPYL5, WDR17, FMR1, SCTR, SMC1A, KLHL3, WDTC1, SMARCD1, MPV17, FBXO25, MIPOL1, ROBO1, PRPF3, BFSP2,
MAPRE3, TSFM, MYOD1, CCDC51, MRPL18, EXOC6, SEMA6B, RWDD2A, SYT17, TMED8, NXNL2, BCKDK, GALNT1, DSTN, SAFB2, RIOK2, PSMD13, RAB40B, GALK1, ZFYVE1, SSBP2, ANKFY1, PRKAR2A, NOL10, TLCD5,
PCMT1, GATA3, DNASE1L1, IQSEC1, STXBP1, GDF9, TTC9B, CRB1, LAMB2, MAGEH1, OR6N1, PMFBP1, LDAF1, HBM, ACADS, AIF1, TMEM175, ZNF197, SMARCA1, GAMT, PSTK

Low expression (1484):
CSTF2T GET3 MED21 TUBGCP3 TSPAN31 UCKL1 MAGEB5 CRK DOLPP1 ZDHHC18 RNF6 RND3 AOC2 OR12D2 ILF2 SURF6 RNF11 TMEM184B FBXW2 FEM1A ADNP2 BTN1A1 SIAH1 ATG9A OR6K3
ZNFX1 LIG4 TM9SF4 REXO1 MAPK6 TMEM35A CREB1 ZNF394 OR2M1P NFKB1 CENPB PODNL1 CLDN12 DCN TSPO ERCC5 COQ2 RBM18 POLR3F TAP2 OR2M2 G0S2 RALY LAMB1 CDK8
UPF3A TRIM56 GPHB5 OR13A1 PITPNM2 GTF3C4 BTLA TGDS OR10S1 UBAP1 NUSAP1 MRPL36 PCDHGB3 OR5L1 KIF3B ZC3HC1 ARHGAP10 RHOXF2 OR8G2P KRT74 PDK2 POFUT1 ZNF274 UBAC2 OR4Q3
OR10H1 GDAP1L1 SLC3A1 UHMK1 CALML4 KIF1C GCC1 GPBP1L1 LRRC57 NSUN4 CDK5RAP2 TMEM140 CLK1 TAF5L STAG3 PRDX1 LAMP1 MYO1C STK17B RRBP1 M6PR RAB2B ANKRD10 REST ATP5MKP1
ZBTB43 ITFG2 CCDC107 PANK2 ZMYND11 SQSTM1 CDH18 CDK5RAP1 HTR7 ERP29 IGLV11-55 NIBAN2 ING1 CHEK2 PTMA IL22 CCNA2 ASPN ANKRD17 SRA1 GPR22 MRPS35 ARHGEF7 PILRB TRMU
TRIP10 HEATR1 TIGD2 ROPN1 KIF20A CHML CENPL CLEC5A NDUFA13 RBM33 NUP133 DMAP1 DISC1 NCAPD2 PNMA2 TPX2 PPFIBP1 TRHR DEFB118 CDC16 CCDC26 PTTG1 ATOH1 FLNA IWS1
BSDC1 HTR1B OR8H3 STK38L ORM2 ARHGEF10 ZNF598 SMG6 GNB1L PCDH15 NCKAP1 ZFP64 GSG1 EFNB2 OR5I1 MRPS2 STAT6 WDR64 ZNF705A ZNF512B PRKAG2 SACK1D GOLGA1 NDUFS5 CSF2
EGLN1 CCNB1IP1 GFOD2 NRAS TFB2M CFLAR BTN3A1 RAD52 TYW3 MRM3 OR2J2 CXCL11 ZNF134 JOSD1 GPR180 KNL1 EMG1 USP8 CRYBB2 OR2A12 ZNF133 UFM1 NFYC OR7E5P XRCC5
H1-6 MRPS15 PLCB3 TBL2 SP3 POLR1D B3GALNT2 MAST2 SPP1 HDGF GAGE10 BMP2K NAP1L5 ZNF770 ADIPOR2 ATN1 AKR1A1 OR5P2 NUP50 BCL2L13 CUL4A CENPE OR2L8 DTX3L FAABTP
PLS3 DNAJC10 GUK1 CC2D1A DRD5P2 ASXL1 TAS2R40 ADPRS ABHD13 OR52B2 NR1D2 PCID2 OR8B3 UCN2 TSR1 PVRIG IRF2 OR52I2 RBX1 GPATCH3 LYG2 GPATCH2 PALLD GREM1 TSC22D1
OLFML2B NDUFS7 ROPN1B NRF1 LIPN SAA3P SPON1 STK24 XCL2 HM13 NRBP1 TCF7 OR5T1 NDUFS6 SLC22A2 LRIG2 CAMK2D CENPF CRYBA2 MRPL55 FSIP2 IGLV2-33 ZKSCAN5 TXLNA PLAGL2
ZNF282 KRTAP19-1 GIPC3 PPP1R8 FRMPD1 ZCCHC4 TNPO3 HYCC2 C1QTNF2 SIRPG STIL TRIM16L AHCTF1 PTGES2 OLIG2 FBXO8 RPL35 RBM28 CHAD ABL1 POLRMT ZCCHC13 IL19 ADORA2A NPY
ZNF777 TTC7A OR4A5 PROKR2 FOXM1 SOS1 OR2B2 HSPB9 FKBP15 GLOD4 ARRDC5 SLAMF9 RAPGEF1 DTX2 OR4X1 FGF14 IMPDH1 CSN3 MRPL30 GPSM2 TPP2 TP53BP2 CASP4 ZNF124 S100Z
LIMK1 GIP S100A7P3 NLRP5 DEPDC1B CRLS1 OR4M1 TRAF3IP3 CTDSPL2 MYH9 TF ARID5B PYY GTPBP10 NUDC DIS3L2 GBP3 WFDC10A RBM34 CDCP2 PHACTR4 TMED1 SULT1C4 ECT2 ZNF416
PRAMEF11 SAA1 VSTM2A SFTPC VCAM1 TRIP6 FRRS1 CBX4 KIF2C TMEM87A SDCCAG8 SULT1C3 L3MBTL3 NR2C2 PARP8 YJU2B CDK3 POU1F1 PXMP4 RHOG PSMB7 HSD3B7 EXOC4 TRIM49 OR10X1
DCK YWHAE MRPS31 FAM120A OR2G6 MYL6B DVL1 ETFRF1 SESTD1 TBX19 LEMD1 NUP54 DEFB121 WARS2 ST7 PLK2 NUP58 SERPINB3 ARHGAP11A GABARAPL1 RAB23 KARS1 S100A5 ZNF157 OR4C46
TSC22D4 RPE MOXD1 DUS3L H2BP1 LCE3D CDCA3 RAB33B PPTC7 TYRO3 PDGFC CREB3L2 INHBA OR52B6 H1-2 SPAG16 PDE5A MLN FAM107A RNPEPL1 NCOR1 SAMD9 HPS5 BUB1B PHF5A
OR2AG1 ZNF670 SMYD4 TAS1R2 CSNK1E MARCKS OR2L3 MTMR6 MORC1 LRRC8A ARPC5L INPP5E SLC7A6 LTBR NQO1 TIMM22 BEST1 UBE2H RNF182 HPCAL4 PPP4R3B NUDT19 CXCL9 KLHL2 TM4SF4
NOL8 CD34 OR10H2 ADH1B LMO4 VPS53 MNT OR4A13P CRNN GPR21 TPM4 FH SLC45A2 NUB1 UBR1 CPAP KPNA4 TMOD3 DDX47 ABCB8 GNG2 FAM27E3 LHX9 VPS50 DEFB119
VN2R1P SLC16A1 OR51I1 TNPO2 ZBTB5 DEFB116 SP6 GTF2H1 CYB5R4 UGT2B4 MAP3K2 DND1 SET UGT2A1 FBXO28 BTN3A2 ST7L THAP11 NEK2 INGX YWHAH PIGL OVCH2 TNFRSF11A LUC7L2
CSNK1G2 TSSC4 H2BC9 AK1 ZNF276 EDF1 ANKIB1 ZNHIT1 TBC1D8 ADGRF5 FOXP2 SCLT1 CDC25B SERPIND1 MLKL ESF1 PTPN12 ZNF622 TRIM21 PPP2R5C TAAR1 YY2 SLFN5 OR2A1 TOB2
PSME2 GTF3C5 DUSP12 YPEL4 PIP4K2A TPPP NFKBIZ STK11 RHOXF2B OR13C5 DOCK9 CBLL1 GOLPH3 CDKAL1 ZNF791 ATF6 MET PPP1R9B ESRRA DDX31 HMMR KRTAP13-1 SHC4 IFIH1 MRPL44
WBP2NL CSNK1A1 TNNT2 ROS1 CHIC2 BPGM VNN2 AKAP8L DEFB105A MRPL1 PAGE2 DNMT3B PDCL TBC1D13 RGS21 NOL6 HSPB3 ARFGEF2 RELB MRRF DNM3 GULP1 PRAMEF2 ZBTB38 ZNF551
EDN1 WBP4 OTUD4 LEAP2 PRPF8 IGKV2-24 DNAJB1 PCDHB18P OR3A2 ZNF653 CPA2 EBF2 DPP9 IFNA8 H2AC8 GPR4 ANKRD13C MAGEB18 GABPAP1 TRIM47 VPS37B KPNA6 RBBP9 TERF2IP TIMM44
OR10P1 PPP2R3C LIPJ TNIP2 SND1 EXOSC6 HUS1B UBE2S ZNF562 ZBTB34 PSAT1 MUC15 DBNDD2 SHCBP1 MTRF1 ECM2 CEP55 RABEPK POLDIP3 APBA3 AARSD1 TNFAIP8 SLC7A11 PEX26 THOC5
MKRN1 MRPL50 RXRG ZYX S100A6 ANKAR USP47 RCC1L CCN4 RD3 CYP3A5 UCN3 KRTAP4-3 TXN2 ADAMTS3 ZNF142 OR2T29 TANK ZNF462 PRR3 APOL2 OR1I1 MDFIC STMN2 NDUFA9
MRPL34 TSNAX QTRT1 RANBP1 USP5 AGK YJU2 SFT2D3 PRDM7 KRAS NPTX2 LGALS3BP PLG TLK1 SCN3A CD300E MRPL51 ZNF423 VPS4A PRRG3 ZNF608 RIMS1 ZNF436 RGS1 SYT15
TRIM59 TCF20 PSG11 DERA NTNG2 MBNL2 H2AJ GATAD2A GATAD1 HTR3C SRGAP1 BUD23 PLK4 TREML4 PRPF6 GRK6 NR3C2 PCDHA7 MOCOS SINHCAF SLC25A12 SKI SPINK5 UBE2C TMEM190
ABCF2 NUP188 CCNB2 MUS81 MFN2 PDAP1 MOBP GCNT2 TOPORS NOB1 DUSP19 PLEKHB2 CPLX4 CARS2 SCML4 BCL7B PLEKHG2 RBM44 SHB CYP27C1 WDR81 CCDC39 LEO1 SPSB4 ERCC8
LY96 PIAS4 ATAD3A NXPH1 CIZ1 ZBTB4 DMWD OR4F15 IMPG1 SYT14 LCE5A TFIP11 SLC6A8 LONP1 CR1 CCDC91 TSHZ2 ARF1 COQ10B PIF1 MAFG ANKZF1 CDCA4 UBAC1 MS4A13
NPBWR1 ECPAS DNAJB4 SDHA NDUFA5 PFN3 CLPTM1L SLC6A10P KIF14 ACHE GTSE1 H2AC14 SYT11 RPS8 NHLH1 GEMIN4 EXOC3 CFAP100 KCNA1 ZC3H15 PCDHB14 CIDEC BCAR1 CNR2 PLEKHG5
SDAD1 TNP2 ABCF1 EIF3J ANLN CDR2L SRR LMO3 CSRP2 BCL2L2 HAPLN1 MKNK1 PSPH TRIM14 TGIF2LY FBXW10B NFX1 SCG2 STK35 BET1 HEATR3 COL1A1 IL32 LRCH3 BAZ1B
FPGS SBNO2 SSU72 ZNF549 PITPNA ZNF384 FKBP1A EIF2AK4 SYF2 KLF16 ALPL DPH1 SPRR2F ASPA CLCF1 H2AC1 UBE2E3 RFPL4A DBT RNASE6 AHRR ARMC6 FASLG SEPTIN14 KLF7
LIN7C NUDCD2 MSR1 RTN4RL1 ST6GALNAC6 NUP88 MRPL17 NDE1 PDC TJP1 DHX36 RHEB ZNF561 MYLK2 WNT16 COP1 CLOCK GALNTL5 P2RY11 OR11L1 ZNF212 DNAH12 FAM9C SLCO1C1 IRF1
IL4 DDX27 TM9SF2 RSAD2 POU6F1 CDK6 LSAMP DGCR8 KLHL8 USP24 DR1 IL33 TMPRSS5 OTUD6A SETBP1 APOBEC1 GRAP2 OR5B21 CNOT9 ADM CCL21 LARP7 TMEM179 MEX3D SPANXN2
RGS4 OR4A15 PHF2 DSCR8 RHBDL2 PCDHB15 EGFR ADGRE5 EIF4H ABCE1 UQCRH TXK CAPN1 CASP5 CRYGB IRAK1 TMEM47 GAL3ST1 SSX9P ZNF672 IFRD1 FAM131C SP100 TTC4 LIN9
TSLIG3B PRG3 PTK7 TLR3 ENTR1 ING3 NVL GTF2F2 PLCL2 GUCA2B PIGY DPP7 CCT5 SERBP1 SURF4 SPTY2D1 OR2T2 PSMB10 PSMC2 CENPA ZSWIM2 RABGGTB ALKBH4 NDUFS1 CFHR1
P2RY13 SPANXN1 CAPZA1 PEF1 PLEKHM2 ARPC2 PDE4D RALGDS PGK2 REG3G XRCC6 TPI1 ARFRP1 NUDT9 MGAT4B LRP1B S100A4 ZNF669 ZMYND19 EXOC8 CCL20 SIRPB1 KCNV1 PRM1 ARL4D
PTAR1 RBMS1 CYSLTR1 GALK2 MLF2 MTF1 MRTFA DEF6 BCL2 KRTAP9-3 IGLV5-45 USP53 AFG2A FAM32A H2BC13 DDX11 NR2E1 SLC16A12 TRIM5 PPP1R14B IGLV3-27 H2AX TUBA4A APOBEC3F NSUN2
GPX7 CD248 IFIT2 COQ3 GARIN6 DAZL RNF150 ITGAV HAS3 DAB2 NCLN DDX49 PSMD5 DPP6 ZFP57 ZNF521 CSAG1 SPATA21 SLC39A5 PKN2 DYRK1B ATF3 KERA NEGR1 MELK
SACK1B FOXJ1 SF3A3 ELF2 GOLGA2 MEIG1 ETV3 CMKLR2 RAB43 OR5J2 NANS KCTD18 IGF2BP3 BAALC SURF1 TRIM50 TCHP CDS2 CADM2 LBR EDIL3 NPY1R RPS3A HDAC9 ANP32B
GNAI1 DGKB CDH10 CNDP1 TAF15 PPP1R12C C1RL H2BC8 STEAP1 OR2T4 ITPR3 KCNN4 HOXA7 VNN1 SP140 PSMC3 TMEFF1 CNPY1 RBMY1D OR5H2 MRPL37 DNAJC9 OR3A3 BUD31 MS4A3
RAD1 UBE2V1 VSNL1 SSX3 DOT1L E2F7 TBC1D2 TRIM40 OR5H15 H4C1 ELOA EXO1 PPP6C FAM87B AMH PPID CPSF4 TMC1 NUP62CL IFIT3 SLC7A3 ZNF639 REXO4 ATAD3B SYT2
TIMM17A OR2AJ1 XRN2 TMEM9B PRKCSH TROAP SLC15A2 MIDN SH3GLB1 EPHB4 ALKBH7 AHDC1 ADAMTS16 KCTD14 JAG1 SEM1 CARHSP1 LMNB2 GUF1 RNASE10 MRPL45 PIMREG TNFSF18 SDCBP2 PRAMEF1
UBA52 RIMS2 WDR33 KCNN3 ZBED2 KRIT1 GTPBP2 UEVLD URM1 LYPD1 HP1BP3 BIRC5 CASP1 ERC1 PON1 OR10J3 COL21A1 CALD1 HES1 MTREX ANKRD27 ROBO2 WDR70 FCF1 DYDC1
PSMB2 BTN3A3 MRPL41 MYH15 E2F4 SLC16A4 ETV1 ZZZ3 OPN1LW ERFE ARPC1A GKN2 MSGN1 OR4E2 EIF3K KRI1 TGFBRAP1 ZNF746 OCIAD2 VPS18 RBMY1J EIF2S2 PTH2R RPA1 GTPBP8
RABGAP1 ANXA13 HNRNPC MYNN ZC3H12D FRMD4A AKR1C1 SLC35E4 CLC SPAM1 DNAJB2 H2BC3 FAM133B MTA1 THSD7B TBXA2R FFAR3 SPRR2A EIF1AY KCNA7 MIER1 SLC31A2 TCHHL1 SLC24A5 LCE1C
SLC9A1 CSPG4 INSL4 CR2 FNDC5 F2R FOXJ2 FASTKD1 MT1B RAB8A OR10G7 AKR1C2 TSPOAP1 DUXA PRKCQ KCTD5 MAP2K2 VSTM1 BTC DDX6 SMURF1 ZMYND8 GPRIN2 EPGN IGLV3-21
MMP10 SVEP1 ARL4A RPL27 AFG1L TOE1 HRH1 KRABD3 ADSL DACH2 MAPK8 ODF2L THUMPD3 COMMD7 SIN3B WNT5A NOBOX SLC18A1 KYAT1 MRPL52 SLC16A9 FCGR2B STAT4 TMEM109 IL9
TCEAL5 CD180 SPTLC1 RPS6KA4 NHEJ1 ISG15 PAFAH1B1 ZNF511 ELMOD2 DYNC1I2 QRSL1 BTBD7 BAG5 NFIC MICALL1 MAPRE1 DBF4 PRDM1 MIF ANKRD50 BNIP1 CCDC18 OR2T34 NUP205 UFD1
BMP6 SPAG11A LHX4 CDC26 CD200 RPA2 TICAM1 MGAT1 PTGFR STK16 PRKG2 HOXA2 ZC3H7B MEIS1 DPYD PCDH19 SUPT7L OR2T5 PPARGC1A TNRC6B F3 GATM TNFRSF25 ADH5 DKK1
ALG14 ID1 TRIOBP OR4K5 GZF1 AUH TLE4 CRYBG1 LIN54 MORF4 CSTA FBLIM1 DRG1 ECSIT BANP OR6C68 STAC ENAM SNU13 PRC1 MMP27 USP1 EHD4 HAL MVP
ZIC5 MDGA2 AKAP9 BMAL2 BTN2A1 ART4 OIP5 TTLL2 PNLIPRP3 IGLV3-12 OR6C75 NXT1 MYH11 CTDSP1 SLC16A11 OR4S2 DEPDC1 ABO RHOC PKN3 DCLRE1C ZNF121 SLC35D3 FIGN RPL13
MRPS26 UNC93A G3BP2 BICC1 FGF5 F9 ZDHHC15 STAT1 PRPF38A BRD9 RIPK4 THUMPD1 TMSB10 COG5 KGD4 DOCK10 BAD SRPX FAM3C KCNE1 MYH1 UGT8 ARHGAP15 ZNF135 CALU
MSRB3 NCOA3 PI3 CNTNAP1 EVX2 ALPG DYNC1LI2 NASP CXCR4 LRRK1 RILP RIGI ZNF317 NNMT MTR OAS3 VCL MLC1 CXCL2 GJA1 EXOSC8 KLHL21 HAVCR1 CYP1A1 PHLDA1
ACP3 TAS1R3 MEGF6 MARCHF1 SERPINB8 ETV6 PTX3 ATP6V0A2 CRISPLD1 CDH24 ZNF667 CCDC85A PIP5K1C HDAC4 ARHGAP28 SLIT2 IFIT1 MTPN CCDC88A TTLL4 XPO4 HOXA9 SDC4 DDX43 NDC80
MAGEC2 PLA2G4E DEF8 TPMT LILRB4 LCE1E OR51H1 TUBGCP4 OR1A2 ADGRE2 LUZP1 CEP152 TFDP1 KLC2 OR10G2 BYSL CLTA CPA4 PHB2 ASB1 VEGFA DDX20 USP29 COX10 CA13
RGS17 CALHM5 B4GALNT1 MAGEA10 FAT4 PROS1 FABP5 MRPL35 GBP1 NHSL1 TUT1 PRAMEF15 ZIC1 CACNB2 TWIST1 CNN1 PCDH7 NRP2 EIF4ENIF1 IFI44 SATB1 MT1E ALDH3A1 SULT1E1 BMP5
TRIM22 MSN PPP1R9A CD40 ZNF300 SAMD9L LAMP3 ZNF582 S100A2 MCTP1 ZC3H12C NID2 TLX3 VANGL2 OTULINL MT1X HPSE ZBTB20 CCDC144BP SEMA3A CNTNAP3 FSTL1 PLA2G4A GUCY1A1 FSCN1
SORBS2 OR11K1P PROM1 ADGRF1 DEFB107A KCNQ5 CAV1 PRPSAP2 GSTP1

Gene set: UACC812
disease: ductal carcinoma (Cell Line Ontology, CLO_0009467)
